Curated Gene Ontology annotations of one organism
Evidence codes: ISS sequence or structural similarity

mitochondrial inner membrane (cellular component, GO:0005743)
- MT-CYB (Cytochrome b): located in, ISS

Organism: Megascapheus bottae
